# Malignant neoplasm of pancreas

Organism: Homo sapiens
Source: DisGeNET, all sources
Class: Neoplastic Process

Score 0.3 or more (102):
BRCA2 TP53 BRCA1 CDKN2A KRAS SMAD4 STK11 EP300 ABO NR5A2 PALB2 AKT2 APC ATM CD44 CTNNB1 EGFR HIF1A CXCL8 PDX1 KDR MMP2 MMP9 MYC PTEN
PTGS2 SPINK1 SST STAT3 TERT TGFB1 TNF TYMS TNFSF10 MSLN PPARG CD24 LDHA SLC29A1 PLAU SOD2 SSTR2 PALLD AXL DPYD IFNA1 MAP2K4 TGM2 IL24 CDH1
NR4A1 EPCAM PTCH1 TFPI2 NRP1 LINC00673 KLF5 TYMP MEN1 RAP1GAP RB1 VHL WT1 AHR GADD45A EFEMP1 FGF13 PTHLH CCL20 SSTR1 TNFRSF10B CFLAR BUB1 DAXX IFNA2
NFKBIA FXYD3 SSTR3 TSC2 VEGFB BAP1 TP63 ANXA10 FOXP1 RNF43 MIR1179 ATRX BCL2L1 CLPTM1 CNR1 CNR2 GAGE1 IFNA5 LY6E RBBP8 SYCP1 BCAR1 ETAA1 SUGCT ZNRF3
RABL3 CCAT1

Score 0.1 to 0.3 (105):
COL18A1, CLPTM1L, DAB2, SBF2, ACTB, PARP1, AKT1, ALB, ANXA2, XIAP, BACH1, CCND1, BCL2, BICD1, C9, LDLRAD4, CCK, CCKBR, CDK4, CEACAM5, CEACAM3, CEACAM7, DPP6, EGF, EPHB2,
ERBB2, ERBB3, EZH2, F3, FOXM1, GAST, GABPA, GLI1, GPC1, HGF, HP, HRAS, HSPB1, HSPB2, HSP90AA1, IFNG, IGF1, IGF1R, IL1B, IL6, ITGB1, CD82, LGALS1, MDM2, MET,
MT-CO2, MUC1, MUC4, MUC5AC, NFE2L2, NGF, NOTCH1, PIK3CA, PIK3CB, PIK3CD, PIK3CG, MAPK1, MAPK3, MAPK8, MAP2K7, PRSS1, PSG2, S100A4, CXCL12, SLC19A1, SPARC, ZEB1, VEGFA, VIM, XRCC1,
LEPQTL1, CXCR4, PSCA, PDHX, MIA, PPFIBP1, PROM1, HSPB3, DCLK1, ABCG2, HDAC9, NDRG1, YAP1, SIRT1, SMUG1, TAFA5, SETD2, CD274, FBXW7, SLC39A4, TEX11, MUC16, LINC00964, MIR21, MIR221,
PIM3, LINC01829, LINC01088, MTCO2P12, H3P10

Score below 0.1, mostly text-mined (2459):
AGER BRAF CASP3 CAV1 CCN2 DNMT1 EPHA2 MTOR LGALS3 MCL1 MTHFR PKM PLK1 PRKAA1 SCT AURKA HNF1A TLR4 TWIST1 MIR301A HOTAIR RUNX3 CDKN1A CDKN2B CFTR
COL11A2 CRP MAPK14 DCK DUSP6 ERCC2 FN1 RAC1 ADIPOQ GDF15 AGR2 VTCN1 MALAT1 MIR155 MIR210 ALOX5 BMI1 BNIP3 BSG CD47 CHEK1 ATN1 EPAS1 FGFR1 GLP1R
GSK3B HMGA1 IFI27 MLH1 MST1 MST1R PRKN PRKAA2 PRKAB1 PSMD9 RRM1 SOAT1 SOX2 SP1 SRC TGFBR2 TIMP1 WEE1 WNT5A HMGA2 SOCS3 KIF20A PAK4 ZNRD2 POSTN
DCTN6 RALBP1 PALD1 TMED7 TLR7 PTF1A TICAM2 MIR137 MIR142 MIR200C MIR29A TMED7-TICAM2 H3P23 ALDH1A1 APEX1 CASP8 CDKN1B CRK CTLA4 NQO1 ELAVL2 ETS1 FANCG FLT1 GSTT1
HSPA5 IFNA13 IGF2 CCN1 CXCR2 IL10 LUM MBD1 MDK MMP7 MRC1 MUC2 NFATC2 NPTX2 ABCB1 POU5F1 PTPA PVT1 SHH SLC2A1 TGFA THBS1 KLF10 AIMP2 RIPK1
TNFRSF6B NR1I2 GRAP2 AHSA1 NES RNF19A POLDIP2 DKK3 MUL1 CBLL2 LINC01194 MIR141 MIR145 MIR195 MIR200B MIR203A MIR214 MIR23A MIR34A POU5F1P3 POU5F1P4 UCA1 HOTTIP MICA ACTN4
ADM ADRB2 ANXA1 RUNX2 CDC42 CDK2 CTNND1 CUX1 DCC DPP4 DSPP ERCC1 F2RL1 FANCC FGF2 FOXO3 GDNF HDAC1 HDAC2 HMGB1 HMOX1 IAPP ICAM1 IL1A IL2
LCN2 LIF MMP14 MSH2 NTRK1 OGG1 REG3A PCNA PIM1 PRKD1 MAP2K1 RET SOX9 SPP1 STAT1 TAFAZZIN TGFBI UQCRFS1 VDR XPO1 SEMA5A IL32 KLF4 BAG3 SUB1
MMRN1 NUPR1 TMEM97 RMC1 CD276 AFAP1-AS1 DNER ZG16B MIR10B MIR132 MIR143 MIR148A MIR205 MIR212 MIR223 MIR25 MIR96 NAT1 NAT2 ACVR1B ADH1C ALDH2 ALPI ALPP ASS1
CALR CDK6 CDKN3 CETN1 CCR6 CLDN7 CSF2 TIMM8A F2R FGFR2 FHIT FKBP5 FOXO1 FOS GATA6 GCG GEM GLS HK2 HLA-A FOXA2 HSF1 TNC IGFBP3 IL4
IL4R IL13 JAK2 JUN L1CAM STMN1 LEP LGALS4 TM4SF1 SMAD2 MMP1 MSX2 NF2 NFATC1 NFKB1 NRAS NTSR1 SERPINE1 PAK1 CDK14 PLEC PRKCA RAD51 MOK RAF1
ROCK1 RREB1 RRM2 CCL5 SDC1 SKP2 SLC5A5 SLC22A3 SMARCA1 SNAI1 SSTR5 TRA TEAD1 TOP2A TP73 VEGFC XIST MLRL NCOA3 BHLHE40 SOCS1 ADAM9 MTA1 LPAR2 LONP1
KEAP1 ZEB2 TSPAN1 CIB1 MRPL28 PDPN IGF2BP3 HPSE COPS5 IKZF3 TBC1D9 SIRT3 BRD4 WWTR1 CACYBP IL17B NXT1 IL22 NT5C3A ESRP1 PARPBP PACC1 MUC13 SLC12A9 ACKR3
NDRG2 GAS5 TRPM8 FTO EHMT1 VMP1 REG4 MAGT1 TP53INP1 UPRT DUSP28 MIR107 MIR216A MIR222 MIR23B MIR27A MIR29C MIR30A MIR17HG MIR335 MIR429 MIR494 MIR506 COMMD3-BMI1 H3P9
ADH1A ADH1B ADRA1A ADRA2B AGT AGTR1 ALCAM APLP2 FAS AREG ARF6 BMAL1 BRS3 CA9 CASR CAT CCKAR CD40 CDA CDK1 CDK5 CDK7 CDX2 CEL CHI3L1
CLIC1 CCR7 COX8A CLDN4 ATF2 CRYZ CYP17A1 DCN DECR1 E2F1 ECT2 EDNRA EEF1B2P2 EIF4E MARK2 ENO1 EPHX2 ESR1 FASN FBP1 FGF7 FLT3 FOSB GATA4 GGT1
GJA1 GJB2 GOT1 GPR42 GRP GSTM1 GSTP1 MSH6 NRG1 HNRNPA2B1 PRMT1 HTC2 IGFBP1 RBPJ CXCL10 ITGA2 ITGAM JUNB JUND KISS1 LGALS9 LOXL2 MAP3K1 MGMT MIF
MUC6 MYB NEK2 NOTCH3 PEBP1 PDGFRB SERPINF1 PGK1 SERPINA1 PLG MAP2K2 PRNP KLK7 PTK2 RASA1 REG1A RPL10 S100A8 S100A9 S100A11 SATB1 SELE SET SFTPD SHC1
SLC16A1 SMARCA4 FSCN1 SOX4 SREBF1 SSTR4 MAP3K7 TFF1 TFRC TIMP2 TSPAN8 TXN VAV1 EZR YY1 ZNF35 BSND TAM ABCC3 TNFRSF10C CES2 IQGAP1 HDAC3 GPRC5A CLDN1
RGN KL ADAMTS1 CLOCK ISG15 PCLAF SCO2 ABCC5 DNM1L EBI3 AKR1A1 RBM14 CXCR6 LILRB1 HHLA2 CHEK2 DKK1 TPX2 KDM1A USP22 CBX7 ARL2BP TRIM29 KANK2 PHGDH
PDCD4 HPGDS BHLHE22 MCAT SLCO1B3 RGCC NOX4 SDF4 PLAC8 CHST15 UGT1A7 TRPM7 TUG1 RCBTB1 PBK CEMIP PRDM14 VSIR HHIP CDCP1 SLC52A2 VASH2 PEAK1 HAVCR2 IL33
EGLN3 TSACC PWAR1 NEAT1 GOLGA6A MIRLET7B MIR106B MIR146A MIR150 MIR15B MIR17 MIR191 MIR200A MIR217 MIR29B1 MIR29B2 MIR31 MIR330 MIR345 MIR196B MIR663A HULC MIR216B MIR1247 RBM14-RBM4
ADAM8 GRK2 AFP ALDH1B1 ALDOA AKR1B1 ANG ANGPT1 BIRC5 APOA2 AQP3 AR ARHGAP4 ASPH ATR AVP BAG1 BAX CEACAM1 BNC1 BTK DDR1 CASP9 CD14 CD80
CD86 CD36 CD40LG CD68 CDC20 CDC25B CDH3 CDH17 CDK8 CDK9 CES1 CFL1 CLU CMA1 CCR5 LTB4R CMM COL1A2 COL4A2 COL11A1 CLDN3 CPOX CRMP1 CRY2 CYP1A1
CYP1A2 CYP1B1 CYP2B6 CYP24A1 SARDH DNM2 DNMT3A DNMT3B DPYSL3 DUSP1 E2F3 LPAR1 EEF1A2 EIF4A1 EIF4EBP1 EIF5A ELAVL1 ENG EPHB4 EPS8 ERBB4 FBL ESRRB FAP FAT1
FBN2 FCGR3A FCGR3B FCN2 FDPS FGF10 FGFR4 FKBP4 FOXC1 FOXL1 FOLR1 GAPDH GCHFR GFRA2 GLI3 GLO1 CXCR3 GRB7 CXCL1 GSK3A GSN HFE HIC1 MR1 FOXA1
HNF4G HNRNPK HOXB7 HOXD13 HSPA2 HSPA4 HSPD1 HSPG2 IFIT3 IGF2R IKBKB IL2RA IL6ST IL9 IL12A IL13RA2 IL15 TNFRSF9 IL17A IL18 ILK IRF2 ITGA3 ITGAV ITGB2
ITK KCNH2 KCNJ11 KCNN4 KCNQ1 RPSA LASP1 LDHB FADS1 LRP2 LTA LTB SMAD7 MAGEA3 MAP1A MCAM MCC MAP3K5 MITF MAP3K10 MME MMP11 MNAT1 MSMB MSN
MTAP MTRR MUTYH CEACAM6 NBL1 NBN NUCLEOLIN NEDD4 NEDD9 NGFR NME1 NOS2 NPY PNP NTF3 NTRK2 ROR2 NTS OLR1 P2RX5 P2RX7 PAEP PRDX1 PARN PAWR
PDCD1 PDK1 PDPK1 PER1 PFN1 PHB1 SLC25A3 PLAT PLAUR PMS1 PRRX1 PODXL PPIA PRKAR1A PRKCB PRSS2 RELN PTBP1 PTK6 TWF1 PTPN1 PTPN11 PTPN14 PTPRC RAB5A
RECQL RELA RFXAP ROBO1 ROS1 RPS6KA2 RPS6KB1 RPS27A S100A2 CCL2 CCL18 CCL21 SEL1L SFRP4 SIX1 SMARCA2 SRF SRY SSAV1 STAT5B STK4 SYT1 TAC1 TACR1 TAT
TBX2 TCF7L2 TFAP2A TFF3 TGFB2 TGFBR1 THY1 TIAM1 TK1 TLR1 TP53BP1 TPD52 TPM3 TPT1 NR2C2 TRAF2 TRAF6 TTK TYRO3 UBC UTRN KDM6A UVRAG VCL VIP
LAT2 WNT10B XPC XRCC3 XRCC4 ZFP36 MANF TUSC3 FOSL1 USP5 USP9X CUL4B DENR TNFSF13 TNFRSF10D TNFRSF10A IL18R1 CCN5 KSR1 CDK5R1 PER3 PER2 SQSTM1 HAP1 TM4SF5
ARTN AIP SLC16A4 SLC16A3 DYRK1B BUB3 SLIT2 COX5A IQSEC1 MFN2 BCL2L11 PTPRU NAMPT WASF2 PRMT3 PSME3 ABCC4 B3GALT5 TUBB3 PRMT5 VAV3 SEMA4D ATG7 ANP32B TXNIP
CELF2 CTCF AP4B1 GIPC1 WDR5 FSTL1 MAP4K1 RASSF1 KLF8 CTRC CILK1 ZHX2 SMG1 SULF1 SLC7A8 ANGPTL2 SRRM2 PADI4 DAPK2 SNHG1 TFIP11 PRPF31 NOC2L MYOF BBC3
SRPX2 RBMS3 SGSM3 MCTS1 TBK1 UHRF1 EEF2K SLC39A3 ERO1A DELEC1 ASAP1 FOXP3 DESI2 RMDN1 ING4 GOLM1 IL23A GDE1 ZFR WWOX TLR9 KRT20 DLL4 PAF1 SLC52A1
HEATR1 RMDN3 MEG3 SYBU DMAP1 METTL3 DIABLO PNO1 CHPT1 AKR1B10 SMURF1 GFOD3P DANCR CIP2A IL21 ROBO3 GORASP1 WNK1 BHLHE41 TCTN1 MCPH1 LIN28A DHDDS ULBP2 ARHGAP24
NUF2 ITCH TMPRSS13 MAK16 KISS1R TNS4 SACK1A LMLN MTDH NAF1 PRRT2 CDCA5 AZIN2 OSBPL5 LRG1 BHLHE23 RBM45 TRIM69 LDLRAD3 TICAM1 PDIK1L RMDN2 IDO2 BICDL3P CASC2
SNHG15 DLX6-AS1 GADL1 STING1 SOX2-OT LIAT1 MIR10A MIR122 MIR126 MIR130B MIR139 MIR144 MIR15A MIR181C MIR183 MIR185 MIR192 MIR196A1 MIR204 MIR296 MIR99B MIR135B MIR148B MIR373 MIR374A
CISD2 MIR375 MIR424 MIR451A MIR193B MIR497 MIR509-1 MIR483 MIR486-1 MIR455 ANXA8 GGTLC5P MIR601 MIR629 MUC5B ANXA8L1 GGTLC3 POTEF GGT2P CCR2 GGTLC4P CDKN2B-AS1 MIR744 MIR885 C20orf181
TMEM238L MIR1246 MIR1231 MIR1271 MIR1181 MIR1291 MIR1290 LINC01672 SNHG16 TMX2-CTNND1 MICOS10-NBL1 PCAT1 LINC-ROR SNHG14 UPK3B SERPINA3 ABCA4 ACADS ACO1 ACP3 ACTA2 ACVR1 ACVR2A ADAM10 ADH4
ADH6 PARP4 ADRB3 AP2A1 CRISP1 JAG1 AGTR2 ALDH1A3 ALK ALOX15 ALPG ANGPT2 ANPEP ANXA5 ANXA6 ANXA11 APAF1 BIRC2 APOA1 APOC1 APRT KLK3 FASLG ARG1 ARG2
RHOB ARR3 ART1 ASAH1 ASNS ATF3 RERE AZGP1 BAK1 BCHE BCKDHB BCL6 BCR BDNF CFB BGLAP BGN PRDM1 BMP2 BMP3 BMP8B BNIP3L BOK DST BPHL
BTC KLF9 BTF3 BUB1B TSPO C1QBP SERPING1 C3 CA2 CAD CALCR CAPN1 CAST CASP7 CAV2 RUNX1 CBL CBR1 CCNA2 CCNB1 CCND2 CCND3 CCNG1 CD28 CD34
ENTPD1 ENTPD2 CD59 CD63 CD74 CDC25C CDH5 CDH11 CDH13 CDKN1C CDKN2D CDO1 CDX1 CEBPB CHGA CHKA CHRM3 CHRNA7 CLCA1 CLTC ABCC2 CNC2 COL1A1 COL5A2 COL6A1
COL6A2 COL6A3 COL17A1 COMP COMT SLC31A1 CPE CPN1 CREBBP CREM CRKL CRY1 CS CSF1R CSF3 CSN2 CSNK2A2 VCAN CST1 CTPS1 CTRL CTSB CTSD CTSE CTSH
CX3CR1 CXADR CYP2A6 CYP2A13 CYP2B7P CYP2C19 CYP3A4 CYP51A1 DACH1 DAG1 DAP DAPK1 DAPK3 DCTD ACE DCX DDB2 DDT DLD DMD DNA2 DNAH5 DNASE1 DYNC1H1 DPEP1
DRD2 HBEGF DVL2 DYRK1A E2F2 EDNRB EEF1A1 EEF1G EFNA2 EFNB2 EGR1 EGR3 EIF4A2 CELA1 ELK3 EMD EPHA1 EPHA4 EPHB1 EPHB3 EREG ERCC4 ERCC5 ERG ERN1
ETV4 ETV5 EWSR1 EYA2 F9 F10 FANCD2 PTK2B FBLN2 GPC4 FER GPC5 FH FHL2 VEGFD FOXD1 FLI1 FLNA FLNB FOLH1 FOLR2 FPR2 FRZB FUS FUT3
FUT4 GABBR1 GABRA3 GABRP GAD1 GAD2 GALNT3 GAS6 GATA1 GATA2 GATA3 GC GCK GCKR GCNT1 GCY GDF2 GDF10 GFPT1 GFRA1 GHR GHRH GJB1 GPC3 GLUD1
GLUL GNRHR GOT2 GP2 GPI GPT GPX1 GPX2 GPX4 GRB2 GRB10 GRIA3 GRM1 GSTM3 GUCY2C GUSB H1-4 H1-5 H2AX HCRT HCRTR1 HDGF HGFAC HLA-B HLA-C
HLA-DOA HLA-DRB1 HMGB2 HMGCR HMMR HNF4A ONECUT1 HNRNPC HNRNPU HOXA1 HOXB2 HOXB6 HOXB8 HOXB9 HPD HPGD AGFG1 HES1 HSPA9 HSPE1 HTR1B HTR1D HYAL1 IARS1 ICAM2
IRF8 ID2 IDH1 IFN1@ IFNA17 IFNAR1 IFNB1 IGFBP2 IGFBP7 IGSF1 CXCR1 IDO1 INPP4A INSR ITGA6 IRF1 IRS1 ISG20 ITGA1 ITGA5 ITGB4 EIF6 JAG2 JAK1 KCNK2
KRT8 KRT17 KRT18 KRT19 LAG3 LAMB3 LAMP1 LAMC2 LBR LEPR LFNG LGALS3BP LIFR LIG3 LIG4 LIMK1 LIMK2 LIMS1 LIPE LLGL1 LMNB1 LMO2 LOX LPA LRP1
LRP6 LTA4H BCAM TACSTD2 SMAD1 SMAD3 SMAD6 MAP2 MAT1A MATK MDH1 ME2 MECP2 MEF2A MEF2D MAP3K3 MAP3K4 MFAP1 MICB MKI67 MAP3K9 KMT2A MMP3 MMP12 MMP13
MMP15 MMP16 MPL MPO MPST MRE11 MT1M MT-ND2 MTR TRIM37 MMUT MYD88 MYH9 NEDD8 NELL1 NEO1 NEU2 NEUROD1 NEUROG1 NFE2 NFYA NHS GNE NQO2 NNMT
NOP2 NOS1 NOTCH2 CCN3 NPC1 NPM1 NPY2R NRTN YBX1 NT5E NTRK3 ODC1 TNFRSF11B OPRD1 OPRM1 ORM1 OSBP OSM P2RY2 P2RY6 PCSK6 PAFAH1B2 SERPINB2 PAK2 PAK3
PAX5 PAX6 PBX3 PCBD1 PCBP1 CDK16 PCYT1A PDE8A PDGFA PDGFB PDK4 ENPP1 PDZK1 PECAM1 PEG3 PFDN5 PFKFB4 PFKM PFKP PGR PIGR PIN1 PKD1 PKLR PLA2G4A
PLCB3 PLEK PLOD2 PLXNA1 PMAIP1 PMS2P3 PMS2 PNLIP PNMT POLD1 POLE PON1 PON2 PPARA MED1 PPIB PPID PPP1R1A PPP5C PRELP PRKACG PRKAR2A PKN1 PRKCZ PRKDC
MAPK9 PROX1 PRSS3 KLK6 HTRA1 KLK10 PRTN3 PYY PSMD10 PTAFR PTGER4 PTH PTGS1 PTN QSOX1 PTPN13 PTPRA PTPRG PTPRJ PVR RGL2 RAB27A RAB27B RABIF RAD17
RAG2 RALA RAP1A RAP1B RARB PLAAT4 RASGRF1 KDM5A RBM3 RBP1 RBP4 RDX REN REST TRIM27 RGS16 RNASE1 RNASE3 RNASEL RNF2 BRD2 SNORA73A RORA RORB RPE65
RPL26 RPL29 RPL34 RPL39 RPS6KA1 RPS6KA3 RPS8 RPS15A RXRA S100A1 SORT1 S100A6 S100A7 S100A10 S100B SAFB SAI1 SARS1 SCN9A SCN10A SCTR SRL CCL7 CCL8 CXCL5
XCL1 CX3CL1 SELP SFRP1 ST6GAL1 ST3GAL4 SIM2 SKI SKIL SLC1A2 SLC5A1 SLC6A8 SLC8A1 SLC9A1 SLPI SMARCC1 SMN1 SMN2 SMO SNCG SOD3 SOS1 SOX15 SOX12 SPG7
SPP2 SPOCK1 SREBF2 SRPK2 TRIM21 SSR2 ST13 STAT2 STIM1 SULT1A1 ADAM17 TAGLN TCEA1 TCEA2 TCEA3 TBX3 HNF1B PPP1R11 TDG PRDX2 TERC TF TFCP2 TFF2 TGFB1I1
TGIF1 THAS THBD THBS2 TLE1 TLR2 TLR3 TM7SF2 TMPRSS2 TMSB4X CLDN5 TNFAIP1 TNFRSF1A TNFRSF1B TOP1 TPD52L2 TPO HSP90B1 TRH TTR TUFT1 TULP3 UBE2N UCHL1 UCHL3
UGP2 UGT1A UCK2 NR1H2 BEST1 TRPV1 VTN WARS1 WAS WNT1 WNT2 WNT7B XK XPA XRCC2 YES1 ZFX CNBP ZBTB16 ZNF154 BTG2 PAX8 SCLC1 DEK NELFE
TFEB CUBN SLC25A16 ADAM12 RASSF7 MFAP5 KMT2D YEATS4 GPR68 ANP32A SLC7A5 GATD3 UBL4A ARID1A H4C9 CDC7 FZD4 FZD6 H4C1 H4C4 H4C6 H4C12 H4C11 H4C3 H4C8
H4C2 H4C5 H4C13 H4C14 NME5 PIP5K1A PIP5K1B PIP4K2B SPARCL1 TAGLN2 STK24 RAD54L DOC2A TTF2 KLF11 SORBS2 OGT SEMA7A GEMIN2 PPFIA4 PIK3R3 PARG HAT1 LMO4 MADD
AKR7A2 NOP14 RUVBL1 PTCH2 NUMB DYNLL1 IRS2 EIF3F BECN1 TNK1 ADAM15 RAB11A INPP4B NRP2 CCN6 DLEU2 ASAP2 IER3 ARHGEF7 SPHK1 FUBP1 NAE1 MBD2 WASF1 CDK5R2
P4HA2 F2RL3 MAP3K14 CLIC3 BRSK2 CLDN8 DIRAS3 ATP6V0D1 CCNE2 ATG12 EXO1 EBAG9 TMSB10 SCAF11 ARHGEF2 AURKB MTA2 PTTG1 MSC GCNT3 AIMP1 MAPKAPK2 PIWIL1 BCL7B ADGRG1
SNORD22 SOCS6 CD163 NHERF2 NHERF1 KIF3B CD101 RECQL5 NTN1 QKI GSTO1 AIM2 MAP4K4 RASAL2 ATG5 ROCK2 MAGED1 LITAF SCAMP1 BAG5 PTGES EI24 CXCL14 CHD1L SPAG6
APOBEC3B PRDX6 WTAP TTLL4 SOCS5 MDC1 SDC3 DCAF1 USP34 SETD1A MTSS1 TLK1 NUAK1 KIF14 DLEC1 HS3ST3B1 USP15 MVP MED12 NR1I3 NR1H4 NUP153 HNRNPDL AKT3 HDAC6
ABCB6 IL18BP EDIL3 ARPC4 ACTR2 PPIF RAD50 LRPPRC FRY ARFRP1 G3BP1 TRIM28 RBM6 RBM5 TRIM13 GDF11 TRIB1 CNKSR1 SF3B4 CDK2AP2 STUB1 SF3A1 RTN3 TNIP1 TLR6
WARS2 KLF2 MICU1 TUBA1B IRF9 DLC1 RACK1 BASP1 GPNMB TACC3 MERTK CAP1 CARM1 SEMA3C DDX17 NEBL ARPC1A HTATIP2 OLFM4 SMC2 SLCO1B1 PDLIM5 IGF2BP1 IGF2BP2 SCGB1D2
SPINT2 KHDRBS1 TNFSF13B DLL3 CCT8 USP39 POLQ NFAT5 PLK4 RBBP9 KDM5B PLK2 SEPTIN9 WASF3 FRS2 ADAM28 ME3 NMU MRPS30 PPARGC1A MALT1 BRD8 GADD45G PAPOLA EHMT2
STIP1 CKAP4 FERMT2 COPS6 KCNQ1OT1 RAB31 DSTN RIPK3 OGFR UBE2C TOPBP1 TRIM31 RER1 ADAMTS8 RPP14 MAP4K5 WIF1 GALNT5 SLC6A14 FILIP1L KLF12 SLCO2B1 ACKR5 PHB2 PDAP1
TUSC2 CBX3 ITGA11 VASH1 NLRP1 FASTKD2 MLXIP ARHGEF15 KLRK1 KIFAP3 SIRT2 STK38L TNIK PDS5B KDM4C PEG10 KDM6B MPRIP BICD2 SIN3B SATB2 NCSTN NCAPH DICER1 SIRT4
TPSD1 GPR161 CELA3B ICMT PES1 ZNF281 PSD4 LPAR3 RIGI FAM215A TMEFF2 SH3BP4 RAB38 CADM1 EML2 PRPF40B MOB4 USP49 LETMD1 TMEM158 MYRIP CLIC4 NECTIN3 CHD5 PTPN22
FGF21 EHF SNORA74A USP21 DNAI1 ANKRD1 DKK4 AGO2 GLS2 HCAR1 LSM1 SPINK4 UBE2S RABGEF1 DESI1 HTRA2 SLCO4A1 SLCO3A1 DLL1 REM1 LAMTOR2 NOB1 MACROD1 HIPK2 ATAD2
C1GALT1C1 LINC00339 PYCARD MYLIP BRD7 NPC1L1 STRN4 UBQLN1 VSX1 ERVW-1 DUOX2 IL20 IL21R ARHGEF4 TAS2R10 F11R TRAT1 ASCC1 ISOC1 GMNN APIP ANGPTL4 IRAK4 INSIG2 A4GNT
LEF1 HSPA14 CKLF CLDN18 TLR8 SLC25A37 ZMYND10 CRLF3 PRKAG2 YTHDF2 SIRT6 RAB14 NT5DC3 PIAS4 SF3B6 RAB23 CAB39 CMPK1 CDK12 MAP3K20 ADA2 BCL11A IL17D MBD3 GPR87
DUOX1 PCBP3 RIPK4 TREM1 TERF2IP ANLN PIMREG RHOF PARP14 UGT1A1 UGT1A3 ASPN CC2D1A ST7L ALKBH5 CDKAL1 SARS2 OCIAD1 INTS11 SLC35F6 ANO1 PIWIL2 MTPAP MSTO1 CEP55
SLC25A36 PBRM1 SLC38A7 MRGBP ZNF654 STYK1 ETNK1 TRPV6 MAML3 IL17RB SOX6 MED29 FERMT1 CHD7 NLRP2 PRPF40A NSUN5 RADIL HHAT CNDP2 OGDHL EXOC2 PRR11 KDM3A PSENEN
NKRF SULF2 MYDGF STK31 LTB4R2 CCL28 ERO1B EIF5A2 RETN GPR137 SPHK2 KCMF1 SMARCAD1 LXN EMSY SMYD2 OTUD7B KIF15 ADAMTS9 CIAPIN1 PNPLA2 CD248 SLURP1 AICDA PPM1H
ARID1B RPTOR MIB1 PCDH10 CFAP97 MRTFA KLHL1 ANKRD36B HAMP SINHCAF SNX6 IL22RA1 ACE2 LGR6 AFAP1 SAV1 MIIP DIO3OS MMS19 RHBDF1 COP1 HIF3A TMPRSS3 SMURF2 SMYD3
S100PBP ILRUN DEPTOR IL25 PORCN YTHDC2 NIBAN2 PINK1 CDK15 STK33 GGCT PLEKHF1 TMEM204 DYNC2H1 DHX40 MNMIP1 MYH14 MMRN2 KDM8 SLC68A1 UBA5 NANOG JADE1 GRHL2 NAA25
PPP1R2C CEP70 SRCIN1 SLC44A4 ITIH5 ZFP91 NECTIN4 NETO2 VANGL1 SESN2 HASPIN IMMP2L MYCBPAP USP44 RPAIN PROK1 RAB11FIP4 MCM8 HOPX MCHR2 NT5C1A ZGPAT EBPL TRIM63 KDM2B
HINT2 PSRC1 KMT5C RIOX2 PARP10 ATAD1 RAB2B SNHG7 NKD1 TSLP PNPT1 FATE1 LINC00473 LRP5L MARVELD3 DMKN FOXQ1 PPP1R14A EGLN2 IL17F MCM3AP-AS1 NLRP3 MAL2 MIR155HG CSMD2
FBXO32 UHRF2 NOSTRIN CTHRC1 CMTM5 TM4SF18 ANIB1 DCD MRGPRX3 MRGPRX4 TWIST2 PRAP1 TMEM45B CYP2R1 H4C16 SPPL3 JDP2 MSI2 SPNS2 TMIGD2 PROKR2 REG3G EMB SLCO6A1 GPR151
ADAT2 CD109 CCDC26 MUC17 GATA5 SLC32A1 BRI3BP TMEM37 CACUL1 SYT9 FBXL14 PRIMA1 PTGR2 LINC00052 SIK1 DAB2IP NKAIN2 FEZF1-AS1 SLC5A8 CLEC14A EML5 SLFN5 IFNLR1 OXER1 BHLHA15
OIT3 ADAMTS18 B3GNT6 ARID2 MUC20 CENPX MED19 VWCE MARCHF8 ALKBH3 KDM1B FOXK1 GPRC6A SEMA3D IL27 RICTOR FAM133B NPCA1 SGMS1 MRGPRX1 ASPM SBF2-AS1 H19 SLC25A45 BCL9L
OR10A4 LINC01559 PRECSIT LYPD5 TRIM59 CHSY3 ANO9 RSPO2 MCIDAS MACC1 PWAR4 DNAAF3 TMPRSS9 GSTK1 ENTPD8 LINC-PINT CEP85L SERPINA13P HRNR LINC01121 PAIP2B CCSER1 LINC01060 KPNA7 CLMB
MIRLET7C MIRLET7D MIR100 MIR106A MIR125A MIR127 MIR129-2 MIR149 MIR152 MIR18A MIR181A2 MIR182 MIR186 MIR193A MIR197 MIR198 MIR199A1 MIR199A2 MIR19A MIR19B1 MIR20A MIR208A MIR211 MIR215 MIR219A1
MIR22 MIR224 MIR28 MIR302A MIR30C1 MIR30C2 MIR32 MIR320A MIR34B MIR93 MIR99A ASTL MIAT VN1R17P GPR166P FOXB2 XRCC6P5 MIR331 MIR340 MIR367 MIR370 MIR371A SUMO1P3 MIR377 MIR381
MIR384 MIR425 DUXAP8 DUXAP10 NBDY MIR448 MIR449A H4C15 MIR431 MIR452 MIR410 MIR485 MIR489 MIR146B MIR202 MIR492 MIR493 MIR181D MIR519D MIR520H CERNA2 CRNDE NORAD CXADRP1 H3P38
MIR539 SNORA25 MIR421 MIR584 MIR607 MIR608 MIR613 MIR623 MIR634 MIR646 MIR92B MIR652 LOC729970 SNHG9 MIR675 ZGLP1 MIR891B MIR876 MIR374B MIR935 MIR940 MIR874 MIR760 MIR365A LINC00462
AGAP2-AS1 SYCE1L KDM7A-DT DIP MIR1225 GACAT2 ADPGK-AS1 LOXL1-AS1 LINC00994 MIR1297 MIR1243 MIR1266 MIR1301 MIR1180 ZEB2-AS1 MIR663B MIR4306 MIR3686 MIR642B MIR3923 MIR3679 LINC01133 SMIM31 LINC00958 RNF32-DT
PXN-AS1 KLRC4-KLRK1 ERVK-2 MIR3064 ERVK-12 ERVK-22 MIR2682 MIR4656 SPRY4-IT1 PSC MIR5100 ERVK-11 MYB-AS1 BANCR LINC01111 GHET1 LOC102723407 GATD3B SIK1B CDR1-AS IRAIN PERCC1 CERNA3 KCNK15-AS1 LINC00976
NUTF2P3 SIRT1-AS LOC110806263 LOC112694756 ZEBTR LNCRNA-ATB H3P13 H3P8 H3P40

UMLS: C0346647
